Organism: Macaca mulatta
Source: Gene Ontology annotations
Aspect: biological process
Evidence codes: IEA electronic annotation

Genes annotated directly (1):
- LAPTM5 (lysosomal protein transmembrane 5): involved in, IEA

GO term: induction of programmed cell death
A process which directly activates any of the steps required for programmed cell death.
Identifier: GO:0012502
Parent terms: is a positive regulation of programmed cell death
